# LAVENDUSTIN C

Organism: Homo sapiens
Source: Probes & Drugs

Targets (9):
- NOX4 (NADPH oxidase 4): cellular pActivity 5.87
- TDP1 (tyrosyl-DNA phosphodiesterase 1): biochemical pActivity 4.7
- EGFR (epidermal growth factor receptor): biochemical pActivity 5.54; cellular pActivity 6.11
- MAPT (microtubule associated protein tau): biochemical pActivity 4.5
- RGS12 (regulator of G protein signaling 12): biochemical pActivity 5.7
- ALDH1A1 (aldehyde dehydrogenase 1 family member A1): biochemical pActivity 4.8
- CAMKK2 (calcium/calmodulin dependent protein kinase kinase 2): biochemical pActivity 6.7
- FFP: biochemical pActivity 4.25
- LCK (LCK proto-oncogene, Src family tyrosine kinase): biochemical pActivity 5.0
